Organism: Homo sapiens
Source: DisGeNET, curated associations
Class: Finding

Associated genes (82):
- EDN1 (endothelin 1): score 0.51; CTD; 1 papers
- NOS3 (nitric oxide synthase 3): score 0.51; CTD; 4 papers
- AGT (angiotensinogen): score 0.50; CTD; 21 papers
- ATP2A2 (ATPase sarcoplasmic/endoplasmic reticulum Ca2+ transporting 2): score 0.50; CTD; 1 papers
- CAV1 (caveolin 1): score 0.50; CTD; 1 papers
- CYP1B1 (cytochrome P450 family 1 subfamily B member 1): score 0.50; CTD; 1 papers
- FGF2 (fibroblast growth factor 2): score 0.50; CTD; 1 papers
- GSK3B (glycogen synthase kinase 3 beta): score 0.50; CTD; 1 papers
- IL1B (interleukin 1 beta): score 0.50; CTD; 1 papers
- NPPA (natriuretic peptide A): score 0.50; CTD; 6 papers
- NPPB (natriuretic peptide B): score 0.50; CTD; 4 papers
- PPARD (peroxisome proliferator activated receptor delta): score 0.50; CTD; 1 papers
- PRKCA (protein kinase C alpha): score 0.50; CTD; 1 papers
- PRKCB (protein kinase C beta): score 0.50; CTD; 1 papers
- HAND2 (heart and neural crest derivatives expressed 2): score 0.50; CTD; 1 papers
- MFN2 (mitofusin 2): score 0.50; CTD; 1 papers
- SIRT6 (sirtuin 6): score 0.50; CTD; 1 papers
- MYBPC3 (myosin binding protein C3): score 0.40; CTD; 1 papers
- HTR2B (5-hydroxytryptamine receptor 2B): score 0.31; CTD; 3 papers
- IL18 (interleukin 18): score 0.31; CTD; 1 papers
- PPARA (peroxisome proliferator activated receptor alpha): score 0.31; CTD; 1 papers
- RRAD (RRAD, Ras related glycolysis inhibitor and calcium channel regulator): score 0.31; CTD; 1 papers
- TNNT2 (troponin T2, cardiac type): score 0.31; CTD; 1 papers
- AOC1 (amine oxidase copper containing 1): score 0.30; CTD; 1 papers
- ADRA1B (adrenoceptor alpha 1B): score 0.30; CTD; 2 papers
- ADRA2A (adrenoceptor alpha 2A): score 0.30; CTD; 1 papers
- ADRA2C (adrenoceptor alpha 2C): score 0.30; CTD; 1 papers
- GRK2 (G protein-coupled receptor kinase 2): score 0.30; CTD; 1 papers
- AHR (aryl hydrocarbon receptor): score 0.30; CTD; 1 papers
- AKT1 (AKT serine/threonine kinase 1): score 0.30; CTD; 1 papers
- CAV3 (caveolin 3): score 0.30; CTD; 1 papers
- CCND2 (cyclin D2): score 0.30; CTD; 1 papers
- CPT1B (carnitine palmitoyltransferase 1B): score 0.30; CTD; 1 papers
- NKX2-5 (NK2 homeobox 5): score 0.30; CTD; 1 papers
- CTF1 (cardiotrophin 1): score 0.30; CTD; 2 papers
- CYP1A1 (cytochrome P450 family 1 subfamily A member 1): score 0.30; CTD; 1 papers
- CYP2E1 (cytochrome P450 family 2 subfamily E member 1): score 0.30; CTD; 1 papers
- DMD (dystrophin): score 0.30; CTD; 1 papers
- FHL2 (four and a half LIM domains 2): score 0.30; CTD; 1 papers
- GAS6 (growth arrest specific 6): score 0.30; CTD; 1 papers
- GATA4 (GATA binding protein 4): score 0.30; CTD; 2 papers
- GSN (gelsolin): score 0.30; CTD; 1 papers
- HDAC2 (histone deacetylase 2): score 0.30; CTD; 1 papers
- HIF1A (hypoxia inducible factor 1 subunit alpha): score 0.30; CTD; 1 papers
- HMOX1 (heme oxygenase 1): score 0.30; CTD; 1 papers
- HRC (histidine rich calcium binding protein): score 0.30; CTD; 1 papers
- IDH2 (isocitrate dehydrogenase (NADP(+)) 2): score 0.30; CTD; 1 papers
- IGF1 (insulin like growth factor 1): score 0.30; CTD; 1 papers
- ITPR2 (inositol 1,4,5-trisphosphate receptor type 2): score 0.30; CTD; 1 papers
- LIF (LIF interleukin 6 family cytokine): score 0.30; CTD; 1 papers
- MT2A (metallothionein 2A): score 0.30; CTD; 1 papers
- NPR1 (natriuretic peptide receptor 1): score 0.30; CTD; 1 papers
- PIK3CG (phosphatidylinositol-4,5-bisphosphate 3-kinase catalytic subunit gamma): score 0.30; CTD; 1 papers
- PLD1 (phospholipase D1): score 0.30; CTD; 1 papers
- PLD2 (phospholipase D2): score 0.30; CTD; 1 papers
- POMC (proopiomelanocortin): score 0.30; CTD; 6 papers
- PRKAA2 (protein kinase AMP-activated catalytic subunit alpha 2): score 0.30; CTD; 1 papers
- PRKCZ (protein kinase C zeta): score 0.30; CTD; 1 papers
- REN (renin): score 0.30; CTD; 2 papers
- SHC1 (SHC adaptor protein 1): score 0.30; CTD; 1 papers
- SLC2A4 (solute carrier family 2 member 4): score 0.30; CTD; 1 papers
- SOD2 (superoxide dismutase 2): score 0.30; CTD; 1 papers
- SOX4 (SRY-box transcription factor 4): score 0.30; CTD; 1 papers
- SRC (SRC proto-oncogene, non-receptor tyrosine kinase): score 0.30; CTD; 1 papers
- STAT3 (signal transducer and activator of transcription 3): score 0.30; CTD; 3 papers
- TNF (tumor necrosis factor): score 0.30; CTD; 3 papers
- TRPC1 (transient receptor potential cation channel subfamily C member 1): score 0.30; CTD; 1 papers
- UCP2 (uncoupling protein 2): score 0.30; CTD; 1 papers
- PLPP3 (phospholipid phosphatase 3): score 0.30; CTD; 1 papers
- ROCK2 (Rho associated coiled-coil containing protein kinase 2): score 0.30; CTD; 1 papers
- AKAP5 (A-kinase anchoring protein 5): score 0.30; CTD; 1 papers
- GLRX3 (glutaredoxin 3): score 0.30; CTD; 1 papers
- RBCK1 (RANBP2-type and C3HC4-type zinc finger containing 1): score 0.30; CTD; 1 papers
- SIRT4 (sirtuin 4): score 0.30; CTD; 1 papers
- CABIN1 (calcineurin binding protein 1): score 0.30; CTD; 1 papers
- BAMBI (BMP and activin membrane bound inhibitor): score 0.30; CTD; 1 papers
- TBX20 (T-box transcription factor 20): score 0.30; CTD; 1 papers
- TRIM63 (tripartite motif containing 63): score 0.30; CTD; 1 papers
- MYOCD (myocardin): score 0.30; CTD; 1 papers
- FNDC5 (fibronectin type III domain containing 5): score 0.30; CTD; 1 papers
- MIR125B2 (microRNA 125b-2): score 0.30; CTD; 1 papers
- MIR21 (microRNA 21): score 0.30; CTD; 1 papers

Disease: Cardiomegaly
UMLS: C0018800
